ureteric bud invasion
Xenopus tropicalis, Gene Ontology annotations

The process in which the ureteric bud grows along its axis and contributes to the formation of the metanephros.

Identifier: GO:0072092
Parent terms: is a developmental growth involved in morphogenesis; part of ureteric bud elongation; part of metanephric renal vesicle formation
Aspect: biological process
Evidence codes: IBA biological aspect of ancestor

Genes annotated directly (1):
- kif26b (kinesin family member 26B): involved in, IBA
